ZNF91 (zinc finger protein 91)
Homo sapiens, ChEA3 tissue library, muscle

Content: genes co-expressed with the factor in samples of this tissue

Co-expressed genes (300):
RALGAPA1, TTN, CEP350, AKAP9, DMD, N4BP2L2, VPS13A, KLHL24, PCM1, BRD10, SCAF8, ANKAR, ASH1L, ZC3H6, LNPEP, MED13, VPS13D, USF3, AC096949.1, RP11-213G2.3, ZNF808, ZBTB20, ROCK2, HERC1, ELF2,
KMT2C, UBN2, RIF1, NEB, TSPYL6, ZNF782, PTPN4, TUT4, BRWD1, USP24, TCP11L2, PIAS2, CLASP1, TDRD3, CH17-472G23.4, PRKAA2, SPPL2A, HECTD1, CDKAL1, ABCA5, CAMSAP2, GPATCH2L, HIPK3, KANSL1L, NHLRC2,
CMYA5, ZNF407, ZNF680, PCDHGB8P, METTL25, BAZ2B, B3GALNT2, PCDHGA8, SP4, UBR2, WDR7, MYO9A, DYRK1A, ZNF780B, TULP4, SOX6, MDN1, DDI2, VPS13C, ZNF721, TATDN2P3, CEP85L, ATF7IP, C6orf163, UBE3A,
GREB1L, ZBTB44, ATP8A2P2, FILIP1L, SLC60A2, IKZF2, SPATA31G1, VPS8, HELZ, ATG2B, BLTP1, SSH2, SALL4P7, ATP8A1, RALGAPA2, ZNF573, LCOR, PCMTD1, AKAP6, ZNF44, RMND5A, RICTOR, GAPVD1, SMG1P5, PTPRQ,
ZNF236, MED13L, HFM1, PPP1R9A, SNX13, ANO5, HOOK3, MAP2K6, FHIP1A, TNRC6B, MTPAP, RC3H1, INO80D, USP15, USP47, FANCC, RP11-18B3.2, ATAD2B, PDE4D, TMEM14EP, FBXW7, ADAM20, ELK4, CTD-2540L5.9, PYGO1,
ANKRD12, LONP2, GIGYF2, MRPS30, ACOX1, BIRC6, MTR, APC, RORA, FGD4, GOLGA4, ITGAD, ICE2, PPM1L, CXCR6, ZFX, JAK2, XIRP2, PPP6R3, PDE4DIP, ZNF283, KIF1B, PZP, SPG11, ZNF33A,
NFIA, TTBK2, UNC13B, NCOR1, EGF, MKRN5P, PKD2L2, LIFR, SMAD4, MDM4, GS1-115G20.2, NAA25, CCDC7, BMP2KL, ZNF543, USP54, ZNF594, ZNF644, CRYBG3, DOP1A, ABCC9, TNKS2, INSR, CLASP2, AFF1,
RP11-1023L17.1, DPH6, ZNF652, ARHGAP10, RBM15, OTUD7B, LRRC37A2, C14orf39, PCDHGB9P, FNIP1, STON2, RNF115, CCNL2P1, SLCO5A1, MFSD1P1, DIAPH2, GPR18, TOGARAM1, ZBTB37, RP11-93L14.1, KCNRG, PPARGC1B, RAB11FIP1P1, RP11-274B21.1, SRMP2,
ARID1B, TAS2R30, SETD2, CLIP1, UNC13C, PLCL2, VEZT, RP11-177N22.2, EPS15, PPP1R3A, MLANA, RTTN, ZNF17, ZNF552, CPEB4, SAR1B, RP11-259P15.4, KANSL1, MGA, HIVEP2, EPC1, KIAA1217, MPV17L, CEP192, FRY,
CENPC, KCNJ2, CACUL1, UBR3, CCDC39, PHC3, ITIH6, ZNF460, ARL17B, ERBIN, SENP6, YBX1P3, ZNF844, XPO4, SLC16A10, MBNL1, ZNF814, FGGY, BICRAL, NEK10, CCDC66, HMBOX1, RP11-18B3.3, GCFC2, SNRPGP4,
BEST3, HSPBAP1, BPTF, ZNF250, ESR1, MLH3, ZNF772, QKI, DPY19L1P1, SYNE2, ZNF507, ZNF101P2, USP34, ZXDC, ARHGEF12, TET2, ZNF546, CTD-2146O16.1, TMEM131L, NOL9, KRT18P31, UBR5, TTC21B, NRDE2, PCNX1,
CHD9, VWA8, AMOTL1, RP3-453I5.2, AC013461.1, SIM1, ZNF510, AC003989.4, BCLAF3, ADRB2, OXNAD1, RASGRP3, ALMS1, AC018463.4, SETBP1, ZNF141, ZNF248, ZNF280D, GTF2IRD2, DOCK4, ABCA10, VCPIP1, USP13, ARK2N, AC006994.1
